# TMEM138

Organism: Homo sapiens
Source: miEAA, miRTarBase mature

microRNAs (60):
hsa-miR-106b-5p, hsa-miR-1237-3p, hsa-miR-1248, hsa-miR-1252-5p, hsa-miR-1321, hsa-miR-1324, hsa-miR-141-5p, hsa-miR-150-3p, hsa-miR-15a-5p, hsa-miR-15b-5p, hsa-miR-16-5p, hsa-miR-17-5p, hsa-miR-195-5p, hsa-miR-19a-3p, hsa-miR-19b-3p, hsa-miR-20a-5p, hsa-miR-20b-5p, hsa-miR-3125, hsa-miR-340-5p, hsa-miR-361-3p, hsa-miR-363-5p, hsa-miR-3916, hsa-miR-4305, hsa-miR-4476, hsa-miR-4510,
hsa-miR-4524b-3p, hsa-miR-4533, hsa-miR-4635, hsa-miR-4651, hsa-miR-4696, hsa-miR-4729, hsa-miR-4735-5p, hsa-miR-4739, hsa-miR-4756-5p, hsa-miR-4797-5p, hsa-miR-514b-5p, hsa-miR-519d-3p, hsa-miR-526b-5p, hsa-miR-5579-5p, hsa-miR-5681a, hsa-miR-608, hsa-miR-6127, hsa-miR-6129, hsa-miR-6130, hsa-miR-6133, hsa-miR-651-3p, hsa-miR-6732-5p, hsa-miR-6745, hsa-miR-6752-5p, hsa-miR-6758-5p,
hsa-miR-6842-5p, hsa-miR-6856-5p, hsa-miR-6859-5p, hsa-miR-6868-3p, hsa-miR-6873-5p, hsa-miR-6876-5p, hsa-miR-6894-5p, hsa-miR-7106-5p, hsa-miR-7110-5p, hsa-miR-93-5p
